Organism: Caenorhabditis elegans
Source: Gene Ontology annotations
Aspect: biological process
Evidence codes: IBA biological aspect of ancestor; IGI genetic interaction

Genes annotated directly (2):
- rfs-1 (RAD51-like protein 1): involved in, IGI with rip-1 PMID:26186187; IGI with rip-1 PMID:27867009
- rad-51 (DNA repair protein RAD51 homolog): involved in, IBA

Further genes annotated to more specific terms (1):
- brc-2 (DNA repair protein brc-2)

GO term: DNA recombinase assembly
The aggregation, arrangement and bonding together of strand exchange proteins (recombinases) into higher order oligomers on single-stranded DNA.
Identifier: GO:0000730
Synonyms: Rad51 nucleoprotein filament formation
Parent terms: is a protein-DNA complex assembly; is a DNA repair complex assembly; part of double-strand break repair via synthesis-dependent strand annealing
Child terms with annotated genes: meiotic DNA recombinase assembly (1)
